Organism: Homo sapiens
Source: Enrichr library ARCHS4 IDG Coexp
Set type: genes whose expression correlates most with the named gene across public RNA-seq samples
Resource: http://amp.pharm.mssm.edu/archs4

Genes (299):
NHERF4, CBLC, PLCB3, BNIP5, RBP2, ABCG2, DGAT1, ADGRG7, SLC46A3, FABP1, SEL1L3, HHLA2, CANT1, ADTRP, DEFA6, CYP4F12, GIPC2, SLC6A19, SLC26A3, SHROOM3, CNDP2, LGALS4, IL13RA1, PLB1, PIGR,
SLC15A1, ERAP1, GFUS, ATP8B1, PRR13, OLFM4, RETNLB, SPDEF, NR3C2, MYH14, TMEM253, PCK2, ANO9, ANPEP, HPGD, MYO1A, CYP2C18, RPS6KA1, PRKCD, EPB41L4B, C11orf86, LRRC66, MYRFL, HEPH, AGR2,
DQX1, ESRP1, MYO1D, AC007325.2, EMB, APOA4, ACSL5, VDR, GMDS, SLC44A4, SLC39A5, NAT2, NLRP6, SYNGR2, SLC7A7, MTTP, CLCA1, GALNT3, UGT2A3, UGT2B17, SLC9A2, PRR15L, NXPE1, MOGAT2, FAM3B,
CD2AP, MUC13, LLGL2, CPT1A, TINAG, GBA3, FABP2, CAPN9, PPP1R14D, SOWAHA, SLC23A1, OTC, CDHR2, SLC9A3, ENTPD8, MGAM, GBP3, GPA33, SLC36A1, RP11-77K12.7, SI, EPS8L3, NXPE2, ISX, DPP4,
SLC3A1, GCNT3, IL22RA1, VILL, PLEKHG6, AMN, FCGBP, GGT6, ST14, PRR15, CLDN4, ACE, C1orf115, ENTPD5, ZG16, LPGAT1, MISP, TMEM238L, TMPRSS2, ITLN1, SLC51B, MLEC, ZZEF1, TNFSF10, AGR3,
C17orf78, FAM3D, SLC7A9, LY75, ACOX1, ALDOB, BAIAP2L2, CORO2A, FXYD3, OAT, TM6SF2, REG1B, SLC5A1, RBM47, ZBTB7B, CES2, TLDC2, MALRD1, REP15, CREB3L3, ARHGEF16, ATP11B, HKDC1, TC2N, GUCA2A,
CDH17, KLF5, DMBT1, MUC17, ENPP7, TMEM45B, SECTM1, ELMO3, ENTPD7, PLS1, CLDN23, TSPAN8, SUCLG2, LRRC19, FOXA3, INAVA, CDX1, CHP2, APH1A, SLC10A2, SPINT1, C9orf152, PRAP1, GNA11, AOC1,
KHK, SDCBP2, ITLN2, GDA, HNF4A, APOBEC1, SLC17A4, NR1I2, AKR7A3, RAB25, B3GALT5, NBL1, TST, ELF3, CMPK1, MUC3A, XPNPEP2, CASP5, GUCY2C, CAPN5, F11R, PHGR1, HSD11B2, SLC1A1, ESRRA,
ADAMDEC1, TM4SF20, SPINK4, TMIGD1, NAALADL1, MYO7B, TPD52, MGAT4A, TM9SF3, DSG2, DHRS11, CGN, BTNL3, CLRN3, TMEM252, BCL2L15, CLDN7, BTNL8, CDX2, CDS1, ST6GALNAC1, CCL25, IGHA2, HNF4G, B3GNT3,
SLC5A12, PLA2G2A, MEP1B, NR1H4, SLC5A9, AGPAT2, CLDN3, GK, ERBB3, JCHAIN, DEFA5, MAOA, URAD, CALML4, KCNK5, FUT3, KCNQ1, ACE2, ARL14, SLC13A2, REG3A, CEACAM1, IHH, CCDC68, DPEP1,
HSD17B11, MGAT4B, EPCAM, TJP3, KRT20, MUC2, TDP2, CCL15-CCL14, ERICH4, MAL2, CDHR5, CDC42EP5, PRSS8, AP1M2, REG4, SACK1E, PBLD, USH1C, CPO, MAPK13, TPRN, MYO5B, FABP6, GUCA2B, TRIM15,
CORO1B, KCNJ13, POF1B, MYO15B, SELENOP, MEP1A, ERGIC1, UGT1A5, RAB11FIP1, CYP2J2, CDH1, ARHGAP27, ENPEP, VIL1, TMEM54, TRIM31, MBOAT1, LGALS2, MTMR11, PTPRH, PRKCI, ATP2C2, SLC13A1, TFF3

Gene set: GPR160 IDG GPCR ARCHS4 coexpression
